# abolished protein level oscillation during mitotic cell cycle

Organism: Schizosaccharomyces pombe
Source: PomBase single-locus phenotype annotations

A gene expression phenotype in which protein levels that normally vary over the course of the mitotic cell cycle do not vary. Total protein or a specific protein may be affected.

Genes whose perturbation gives this phenotype (1):
- rum1 (CDK inhibitor Rum1): rum1-T58A,T62A (amino_acid_mutation, Not assayed or wild type, gel electrophoresis) PMID:9430640

Identifier: FYPO:0007766
Synonyms: abolished periodic protein expression during mitotic cell cycle; abolished protein level fluctuation during mitotic cell cycle; protein level oscillation abolished during mitotic cell cycle
Parent terms: is a abnormal protein level oscillation during mitotic cell cycle
